Organism: Xenopus tropicalis
Source: Gene Ontology annotations
Aspect: biological process
Evidence codes: IBA biological aspect of ancestor; IEA electronic annotation; ISS sequence or structural similarity

Genes annotated directly (6):
- ago2 (argonaute 2, RISC catalytic component): acts upstream of or within, IEA; ISS
- cnot7 (CCR4-NOT transcription complex subunit 7): acts upstream of or within, ISS
- mael (maelstrom spermatogenic transposon silencer): acts upstream of or within, ISS
- piwil2: acts upstream of or within, ISS
- piwil3: involved in, IBA
- piwil4: involved in, IBA

Genes annotated directly: acts upstream of or within, IEA (5):
srrt, cnot10, ago3, trim71, snd1

Further genes annotated to more specific terms (39):
- pld6 (phospholipase D family member 6)
- spout1 (SPOUT domain containing methyltransferase 1)
- tdrd1 (tudor domain containing 1)
- pum2 (pumilio RNA binding family member 2)
- exd1 (exonuclease 3'-5' domain containing 1)
- XB5951253 (provisional ortholog of Mov10 RISC complex RNA helicase)
- lin28b (lin-28 homolog B)
- henmt1 (HEN methyltransferase 1)
- mov10 (Mov10 RNA helicase)
- tdrd6 (tudor domain containing 6)
- clp1 (cleavage factor polyribonucleotide kinase subunit 1)
- drosha (drosha ribonuclease type III)
- zc3h7b (zinc finger CCCH-type containing 7B)
- helz (helicase with zinc finger)
- pum1 (pumilio RNA binding family member 1)
- fkbp6 (FKBP prolyl isomerase family member 6)
- tarbp2 (TARBP2 subunit of RISC loading complex)
- fam172b (family with sequence similarity 172 member B)
- tdrkh (tudor and KH domain containing)
- dicer1 (dicer 1, ribonuclease III)
- znfx1.2 (zinc finger, NFX1-type containing 1, gene 2)
- tnrc6b (trinucleotide repeat containing 6B)
- blvrb (biliverdin reductase B)
- zc3h7a (zinc finger CCCH-type containing 7A)
- ddx6 (DEAD-box helicase 6)
- tnrc6a (trinucleotide repeat containing 6A)
- snip1 (Smad nuclear interacting protein 1)
- prkra (protein activator of interferon induced protein kinase EIF2AK2)
- znfx1 (zinc finger NFX1-type containing 1)
- arb2a (ARB2 cotranscriptional regulator A)
- dgcr8 (DGCR8 microprocessor complex subunit)
- lin28a (lin-28 homolog A)
- fmr1 (fragile X messenger ribonucleoprotein 1)
- ago4 (argonaute 4, RISC catalytic component)
- parn (poly(A)-specific ribonuclease)
- tnrc6c (trinucleotide repeat containing 6C)
- tdrd7 (tudor domain containing 7)
- nrde2 (NRDE-2, necessary for RNA interference, domain containing)
- tdrd5 (tudor domain containing 5)

GO term: regulatory ncRNA-mediated gene silencing
A process in which an regulatory non-coding RNA molecule reduces expression of target genes. This can occur pre-transcriptionally by assembly of heterochromatin and prevention of transcription or co- or post-transcriptionally by targeting RNAs for degradation or by interfering with splicing or translation. This process starts once the inhibitory RNA molecule has been transcribed, and includes processing of the RNA such as cleavage, modifications, transport from the nucleus to the cytoplasm, loading onto the RISC complex, and the effect on transcription or translation.
Identifier: GO:0031047
Synonyms: RNA-dependent gene silencing
Parent terms: is a negative regulation of gene expression
Child terms with annotated genes: regulatory ncRNA-mediated heterochromatin formation (7); regulatory ncRNA-mediated post-transcriptional gene silencing (13); regulatory ncRNA processing (30); RISC complex assembly (2)
